Disease: autosomal dominant nonsyndromic deafness 17
Species: Mus musculus
Database: Alliance of Genome Resources disease annotations
Description: An autosomal dominant nonsyndromic deafness that is characterized by postlingual onset with high frequency progressive hearing loss and has material basis in mutation in the MYH9 gene on chromosome 22q12.
Identifier: DOID:0110548
Synonyms: autosomal dominant deafness 17; AUTOSOMAL DOMINANT NONSYNDROMIC HEARING LOSS 17; deafness, autosomal dominant nonsyndromic sensorineural 17; DFNA17; late-onset progressive hereditary hearing impairment due to cochleosaccular degeneration
Parent terms: is a autosomal dominant nonsyndromic deafness; is a MYH-9 related disease
Evidence codes: IEA electronic annotation

Associated genes (1):
- Myh9 (myosin, heavy polypeptide 9, non-muscle): implicated via orthology, IEA based on MYH9 (Hsa)
